# TIM23 mitochondrial import inner membrane translocase complex

Organism: Schizosaccharomyces pombe
Source: Gene Ontology annotations
Aspect: cellular component
Evidence codes: IBA biological aspect of ancestor; IEA electronic annotation; NAS non-traceable author statement

The protein transport machinery of the mitochondrial inner membrane that typically transports proteins that possess a matrix-targeting N-terminal presequence. The TIM23 complex contains three essential Tim proteins: Tim17 and Tim23 are thought to build a preprotein translocation channel while Tim44 interacts transiently with the matrix heat-shock protein Hsp70 to form an ATP-driven import motor.

Genes annotated directly (6):
- mgr2 (protein Mgr2): part of, IBA
- tim16 (TIM23 translocase complex subunit Tim16): part of, IEA
- tim17 (TIM23 translocase complex subunit Tim17): part of, NAS PMID:20116361; IEA; IBA
- tim21 (TIM23 translocase complex subunit Tim21): part of, NAS PMID:20116361; IEA; IBA
- tim23 (TIM23 translocase complex subunit Tim23): part of, NAS PMID:20116361; IEA; IBA
- tim50 (TIM23 translocase complex subunit Tim50): part of, NAS PMID:20116361; IBA

Further genes annotated to more specific terms (5):
- pam17 (TIM23 translocase complex-associated motor subunit Pam17)
- ssc1 (chaperone Ssc1)
- mge1 (GrpE domain-containing chaperone mge1)
- tim14 (TIM23 translocase complex subunit Tim14)
- tim44 (TIM23 translocase complex subunit Tim44)

Identifier: GO:0005744
Synonyms: mitochondrial inner membrane pre-sequence translocase complex; mitochondrial inner membrane presequence translocase complex; Tim23 complex
Parent terms: is a inner mitochondrial membrane protein complex
Child terms with annotated genes: PAM complex, Tim23 associated import motor (6)
